# B.alapaav

Organism: Caenorhabditis elegans
Source: WormBase anatomy annotations

post-embryonic cell of pedigree B.alapaav

Genes expressed here (4):
- ced-3 (Cell death protein 3 subunit p17): WBPaper00049679
- egl-1 (Programmed cell death activator egl-1): WBPaper00049679
- evl-20 (ADP-ribosylation factor-like protein 2): WBPaper00049679
- lin-29 (C2H2-type domain-containing protein;Zinc finger transcription factor lin-29): WBPaper00003403

Identifier: WBbt:0007050
Parent terms: is a apoptotic cell; is a post-embryonic cell; is a proctodeal cell
